# GRM5

Organism: Homo sapiens
Source: miEAA, miRTarBase mature

microRNAs (31):
- hsa-miR-892b
- hsa-miR-510-3p
- hsa-miR-335-5p
- hsa-miR-548ak
- hsa-miR-548y
- hsa-miR-4719
- hsa-miR-548j-5p
- hsa-miR-548am-5p
- hsa-miR-548n
- hsa-miR-548as-5p
- hsa-miR-513b-5p
- hsa-miR-6815-3p
- hsa-miR-548d-5p
- hsa-miR-548b-5p
- hsa-miR-548ap-5p
- hsa-miR-548aq-5p
- hsa-miR-582-3p
- hsa-miR-548a-5p
- hsa-miR-548o-5p
- hsa-miR-548au-5p
- hsa-miR-548h-5p
- hsa-miR-548ad-5p
- hsa-miR-548ar-5p
- hsa-miR-548c-5p
- hsa-miR-559
- hsa-miR-548ae-5p
- hsa-miR-548bb-5p
- hsa-miR-548i
- hsa-miR-548w
- hsa-miR-548ay-5p
- hsa-miR-548ab
